Organism: Homo sapiens
Source: GenCC gene-disease validity submissions

Genes (1):
- ARHGEF6 (Rac/Cdc42 guanine nucleotide exchange factor 6): limited (x-linked, Labcorp Genetics (formerly Invitae)) PMID:11017088 PMID:17304053; limited (x-linked, G2P); limited (x-linked, PanelApp Australia) PMID:11017088

Disease: intellectual developmental disorder, X-linked 46
Identifier: MONDO:0010326
